Organism: Macaca mulatta
Source: Gene Ontology annotations
Aspect: biological process
Evidence codes: IBA biological aspect of ancestor; IEA electronic annotation

Genes annotated directly (3):
- FDX1 (ferredoxin 1): involved in, IBA
- FDX2 (ferredoxin 2): involved in, IBA
- ETFDH (electron transfer flavoprotein dehydrogenase): involved in, IEA; IBA

Genes annotated directly: involved in, IEA (11):
COX2, CYTB, DHRS2, ENOX2, MT-CO2, NDOR1, NDUFB3, NDUFS4, POR, SDHA, WDR93

Further genes annotated to more specific terms (77):
A0A1D5RE69 A0A1D5RG69 A0A5F7Z7D4 A0A5F7ZJ50 A0A5F8AHJ1 A0A5F8AKN5 A0A5K1VQ37 AIFM2 COX1 COX3 COX4I1 COX4I2 COX5A COX5B COX6A2 COX6C COX7A1 COX7A2 COX7A2L COX7B COX7B2 COX7C COX8A COX8C CYC1
CYCS ETFA ETFB F7G769 LOC696956 LOC700087 LOC701966 LOC702309 LOC705178 LOC707227 LOC711326 LOC721639 MBD3 ND2 ND3 ND4 ND4L ND5 NDUFA10 NDUFA11 NDUFA12 NDUFA5 NDUFA7 NDUFA8 NDUFB2
NDUFB6 NDUFB8 NDUFB9 NDUFC2 NDUFS1 NDUFS2 NDUFS3 NDUFS6 NDUFS7 NDUFS8 NDUFV1 NDUFV2 NDUFV3 PINK1 PLEC PPARGC1A SDHAF2 SDHB SDHC SDHD SLC25A51 TOPORS UQCR11 UQCRB UQCRH
UQCRQ VPS54

GO term: electron transport chain
A process in which a series of electron carriers operate together to transfer electrons from donors to any of several different terminal electron acceptors.
Identifier: GO:0022900
Parent terms: is a generation of precursor metabolites and energy
Child terms with annotated genes: respiratory electron transport chain (84); P450-containing electron transport chain (2)
